Organism: Rattus norvegicus
Source: miEAA, miRTarBase mature

microRNAs (1):
rno-miR-17-5p

microRNA set: Wif1
